# protein-cysteine methyltransferase activity

Organism: Rattus norvegicus
Source: Gene Ontology annotations
Aspect: molecular function
Evidence codes: IEA electronic annotation; ISO sequence orthology; ISS sequence or structural similarity

Catalysis of the reaction: L-cysteinyl-[protein] + S-adenosyl-L-methionine = H+ + S-adenosyl-L-homocysteine + S-methyl-L-cysteinyl-[protein].

Genes annotated directly (2):
- Dnmt3a (DNA methyltransferase 3 alpha): enables, ISS; IEA; ISO
- Kmt2a (lysine methyltransferase 2A): enables, IEA; ISO

Identifier: GO:0106363
Synonyms: protein cysteine methylase activity; protein cysteine methyltransferase activity
Parent terms: is a S-methyltransferase activity; is a protein methyltransferase activity; is a S-adenosylmethionine-dependent methyltransferase activity
